GO term: regulation of division septum assembly
Species: Candida parapsilosis CDC317
Database: Gene Ontology annotations
Description: Any process that modulates the frequency, rate or extent of division septum formation. Division septum formation is the assembly and arrangement of a septum that spans the plasma membrane interface between progeny cells following cytokinesis.
Identifier: GO:0032955
Synonyms: regulation of division septum formation
Parent terms: is a regulation of cell septum assembly
Regulates: regulates division septum assembly
Child terms with annotated genes: positive regulation of division septum assembly (6); negative regulation of division septum assembly (2); regulation of mitotic division septum assembly (9)
Aspect: biological process
Evidence codes: IEA electronic annotation

Genes annotated directly (3):
- CDC24 (Rho family guanine nucleotide exchange factor): acts upstream of or within, IEA
- CDC42 (Rho family GTPase): acts upstream of or within, IEA
- RHO1 (Rho family GTPase): acts upstream of or within, IEA

Further genes annotated to more specific terms (8):
CMP1, CDC28, BUB2, RGD1, CDC15, CDC5, TEM1, DBF2
